GO term: iron-sulfur cluster export from the mitochondrion
Species: Schizosaccharomyces pombe
Database: Gene Ontology annotations
Description: The directed movement of iron sulfur clusters from inside the mitochondrion into the cytosol by crossing the inner mitochondrial membrane.
Identifier: GO:0140466
Parent terms: is a iron-sulfur cluster transmembrane transport
Aspect: biological process
Evidence codes: IEA electronic annotation; TAS traceable author statement

Genes annotated directly (1):
- atm1 (ABC family Fe transporter Atm1): involved in, TAS PMID:31040179; IEA
